Organism: Mus musculus
Source: Gene Ontology annotations
Aspect: biological process
Evidence codes: IBA biological aspect of ancestor; IDA direct assay; IEA electronic annotation; IGI genetic interaction; IMP mutant phenotype; ISO sequence orthology

Genes annotated directly (18):
- Clu (clusterin): acts upstream of or within, ISO | involved in, IEA; ISO
- Ldlr (low density lipoprotein receptor): involved in, IGI with UniProtKB:P05067, UniProtKB:P49768 (has target start location interstitial fluid; has target start location extracellular region) PMID:20005821
- Tyrobp (TYRO protein tyrosine kinase binding protein): acts upstream of or within, ISO | involved in, IEA; ISO
- Lrp1 (low density lipoprotein receptor-related protein 1): involved in, IMP PMID:19098903
- Itgam (integrin alpha M): involved in, IGI with C3 (has input amyloid-beta complex; has input App; occurs in microglial cell; has input amyloid-beta complex; has input App) PMID:20199584; IMP (has input amyloid-beta complex; occurs in microglial cell; has input ComplexPortal:CPX-1139) PMID:22438044
- Mme (membrane metallo endopeptidase): involved in, IGI with UniProtKB:P05067 PMID:16636059; IBA; ISO; IEA
- C5ar1 (complement component 5a receptor 1): involved in, IGI with UniProtKB:P05067 (occurs in hippocampal formation; occurs in cortex) PMID:19561098
- Insr (insulin receptor): involved in, ISO
- Syk (spleen tyrosine kinase): involved in, IEA; ISO
- C3 (complement component 3): involved in, IGI with UniProtKB:P05555 (has input amyloid-beta complex; has input App; occurs in microglial cell) PMID:20199584; IMP (has input amyloid-beta complex; occurs in microglial cell; has input ComplexPortal:CPX-1139) PMID:22438044
- Abcc1 (ATP-binding cassette, sub-family C member 1): acts upstream of or within, IDA (occurs in cerebral cortex) PMID:21881209; IMP (occurs in cerebral cortex) PMID:21881209
- Igf1r (insulin-like growth factor I receptor): involved in, ISO
- Marco (macrophage receptor with collagenous structure): involved in, ISO; IEA
- Ide (insulin degrading enzyme): acts upstream of or within, IDA PMID:26637123 | involved in, IMP (occurs in microglial cell; occurs in extracellular region; has input App) PMID:20876579; ISO; IEA
- Lrp2 (low density lipoprotein receptor-related protein 2): involved in, ISO
- Itgb2 (integrin beta 2): involved in, IMP (has input amyloid-beta complex; has input App; occurs in microglial cell; has input amyloid-beta complex; has input App) PMID:20199584
- Trem2 (triggering receptor expressed on myeloid cells 2): acts upstream of or within, ISO | involved in, IMP PMID:29859094; IEA; ISO
- Msr1 (macrophage scavenger receptor 1): involved in, IMP (occurs in microglial cell; happens during neonate stage; part of scavenger receptor activity; has input amyloid-beta complex) PMID:11240025; IGI with C3, UniProtKB:P05555 (has input amyloid-beta complex; occurs in microglial cell; has input ComplexPortal:CPX-1139) PMID:22438044; IBA

Complexes and other annotated entities (1):
- Integrin alphaM-beta2 complex: involved in, IMP (has input amyloid-beta complex; has input App; occurs in microglial cell; has input amyloid-beta complex; has input App) PMID:20199584; IMP (occurs in hippocampal formation; occurs in microglial cell) PMID:27033548

Further genes annotated to more specific terms (9):
Cltc Picalm Rab11b Lrpap1 Rab11a Lrp4 Cd36 Rab5a Abca7

GO term: amyloid-beta clearance
The process in which amyloid-beta is removed from extracellular brain regions by mechanisms involving cell surface receptors.
Identifier: GO:0097242
Synonyms: beta-amyloid clearance
Parent terms: is a multicellular organismal process
Child terms with annotated genes: amyloid-beta clearance by transcytosis (7); amyloid-beta clearance by cellular catabolic process (8)
